Disease: Abnormal Thyroid Hormone Metabolism 2
Species: Rattus norvegicus
Database: Rat Genome Database disease ontology annotations
Description: Characterized by elevated serum reverse triiodothyronine (rT3) levels and rT3/T3 ratios. Caused by heterozygous mutation in the DIO1 gene on chromosome 1p32.
Identifier: DOID:9000651
Synonyms: THMA2
Parent terms: is a thyroid gland disease
Evidence codes: ISO sequence orthology

Genes annotated directly (1):
- Dio1 (iodothyronine deiodinase 1): ISO from ClinVar; ISO from OMIM
